Organism: Sus scrofa
Source: Gene Ontology annotations
Aspect: biological process
Evidence codes: IEA electronic annotation

Genes annotated directly (1):
- TWIST1 (twist family bHLH transcription factor 1): involved in, IEA

GO term: cell proliferation involved in heart valve development
Any cell proliferation that is involved in heart valve development.
Identifier: GO:2000793
Synonyms: cell proliferation of cardiac valve development; cell proliferation of heart valve development
Parent terms: is a cell population proliferation; part of heart valve development
